microRNA set: negative regulation of monooxygenase activity (GO:0032769)
Species: Mus musculus
Database: miEAA, GO Annotations mature

microRNAs (1):
mmu-miR-33-5p
